# kringle domain binding (GO:0036143)

Organism: Homo sapiens
Source: miEAA, GO Annotations indirect mature

microRNAs (1):
- hsa-miR-335-5p
